# Aldo/keto reductase, conserved site

Organism: Homo sapiens
Source: Harmonizome dataset InterPro Predicted Protein Domain Annotations
Set type: protein domain
Association: protein-protein domain associations by sequence similarity to domain signatures
Measurement: association by computational motif search

Genes (10):
- AKR1A1 (aldo-keto reductase family 1 member A1)
- AKR1B1 (aldo-keto reductase family 1 member B)
- AKR1B10 (aldo-keto reductase family 1 member B10)
- AKR1B15 (aldo-keto reductase family 1 member B15)
- AKR1C1 (aldo-keto reductase family 1 member C1)
- AKR1C2 (aldo-keto reductase family 1 member C2)
- AKR1C3 (aldo-keto reductase family 1 member C3)
- AKR1C4 (aldo-keto reductase family 1 member C4)
- AKR1D1 (aldo-keto reductase family 1 member D1)
- AKR1E2 (aldo-keto reductase family 1 member E2)

Link: https://www.ebi.ac.uk/interpro/entry/IPR018170
